# ZFP69B (ZFP69 zinc finger protein B)

Organism: Homo sapiens
Source: ChEA3, ARCHS4 co-expression library
Content: the 300 genes whose expression follows the factor's most closely across public RNA-seq samples

Co-expressed genes (300):
PCDHGB4, MLLT11, ZNF260, SOX11, FNBP1L, ASTN1, JPT1, CEP170, VN1R108P, TUBA1A, KLHL11, ATAT1, TUBB, CRMP1, OR13K1P, YWHAQ, MMAA, RPA2P1, PIP4K2B, NREP, CCSER1, GSTA4, ZNF300, MTCYBP1, STMN1,
CXADR, AASDHPPT, MAP2, CASKP1, SMARCAD1, NAP1L3, MAGED1, TUBB3, HDAC2, LRRC40, MACROH2A2, GNG2, MAPK8, REEP1, RTN1, ST8SIA2, TUBB2A, DPYSL5, MAGED4B, TUBB2B, MTND3P19, PFN2, NUDT10, INA, EXOC5,
OLA1, CBX5, GLI3, HSDL1, CRB3P1, TTC3, NUDT11, CSRNP3, GARS1, PAFAH1B3, G3BP2, IARS1, SRP9, BTF3L4, PCDHB2, ACVR2A, ZNF770, GDAP1, TCF4, KLHL7, ADD2, MSH2, IGHV7-34-1, EIF4G2, NUDT21,
FUBP1, XRCC5, ZNF536, FXYD6, ROBO1, CCT2, CLHC1, CCT8, PDIK1L, GAD1, SUGT1, PJA1, ATXN7L3B, NXPH1, EPHA5, DLX5, PDE1A, CAPRIN1, TMEM35A, VBP1, PRPF40A, FOXG1, WSB1, RAD1P2, PTP4A1P4,
CARMIL3, HNRNPA1, BLCAP, SQLE, ZNF138, CSE1L, ACTL6B, KBTBD6, SUPT16H, KIDINS220, NASP, HNRNPC, OR52M1, PGAP1, PGBD1, DLX6, DNAJA1, PARP2, CTDSPL2, QSER1, RBFOX2, LURAP1, ANKRD46, TIA1, TCP1,
SEPTIN2P1, DYNC1LI1, XPO6P1, MAGED4, WDR47, MAP1B, RUNX1T1, TRIM36, RNF2, CLASP2, PHF6, NONO, APC, YTHDF2, ZNF91, GRIA1, PLEKHA8, CTNNA2, ZNF532, SOX4, CAP2, CTPS1, IPO5, GPHN, EPHA3,
XPR1, TCERG1, SLC25A39P1, GABRA3, STOX2, ZNF821, MYEF2, SSU72, MTCL3, SMC3, PPP2CA, MCFD2P1, RO60, PAICS, TPGS2, UBE2V2, DHX9, NAE1, NIPSNAP1, KLHL23, RCN2, MRFAP1L1, FDFT1, TMSB15A, ACOT7,
PKIA, FAM218A, G3BP1, HNRNPK, TRAM1L1, ENAH, DLX1, CDH2, PIK3R3, MAGEL2, MARCHF6, PTBP2, MTF2, UCHL1, MTND5P40, CCDC88A, BUB1B, KDM5B, RFX7, DPYSL2, MVP, EPRS1, HLTF, ATAD1, NUP93,
RXRA, CHML, VSTM2A, CCT6A, CCNJ, ANXA11, SLC38A1, MTREX, VPS72, ELAVL2, RTN3, WNK3, PPIL1, ILF2, ZNF146, HSPA13, TNFRSF1A, ZFP82, CYCS, ZC2HC1A, UMPS, USP11, MORF4L1, YAE1, CPSF6,
FAM169A, PAK5, ATXN10, SYS1-DBNDD2, ITM2B, RNF38, ZNF197, CAP1, PSAT1, TERF2IP, MAPK6, PRSS3P3, TSN, ZNF286A, ACAT2, HSP90AB1, TMEM167A, FAM222B, WASF1, USP14, SLC16A14, SSBP2, CCNA2, SNRPN, SP9,
TRIM2, SMIM15, LCOR, CKAP5, DYNC1I2, CEBPD, YBX1, SLC32A1, HLA-E, TARS1, MSH6, KLHL9, RBM4B, CHD7, HDAC9, SACS, DNA2, HMGCR, PNMA8A, DLX2, ZC4H2, TNPO1, RAN, SGIP1, JAKMIP2,
ZNF649, RUFY2, DLGAP5, SKA2, EXO1, NOL4, HDHD2, TAGLN3, PDZRN4, ALDH2, HSPD1, ZNF92, ZIC3, KIF2C, TP53BP1, PPFIA2, HCN3, RBM12, PTGES3, UBE2E3, ACADVL, CTDSP1, TMT1A, EID1, CMAS
